# C17orf78

Organism: Homo sapiens
Source: miEAA, miRTarBase mature

microRNAs (2):
- hsa-miR-335-5p
- hsa-miR-7-5p
